Organism: Homo sapiens
Source: DoRothEA, low-confidence levels D and E
Confidence scale: A (highest, curated) to E (lowest, predicted from motifs or co-expression)

Confidence E, positive mode of regulation (287):
ABI2, ADAM22, ADAMTS3, ADAR, ADGRB3, AEBP2, AFAP1, AFG2A, AGO3, AHR, ANTXR1, AP1S2, APOL1, ARHGEF2, ARIH1, ARL13B, ARMC9, ARMCX2, ARMCX3, ARSJ, ASTN2, ATF2, ATP11C, BAG2, BBS7,
BICC1, BICD1, BMPR2, BRMS1L, CACNA1C, CAMSAP2, CAND1, CASD1, CD274, CDC73, CDH11, CDK14, CEP112, CEP170, CEP85L, CGAS, CHIC1, CHM, CHSY3, CIBAR1, CLASP2, CLIC4, CNN3, CNRIP1, CNTLN,
CNTN4, CNTNAP1, CPE, CPNE8, CSGALNACT2, CSNK1G3, CSRNP2, CWC22, CYP7B1, DACT1, DACT3, DDX10, DENND5A, DLC1, DNAL1, DNM1L, DRAM1, DTWD1, DZIP1, ECD, EDNRA, EEIG2, EIF1B, EPB41L2, EPC2,
ETFB, EXTL2, FAS, FBXL2, FCHSD2, FER, FERMT2, FERRY3, FEZ2, FGF2, FGF7, FKBP7, FLT3LG, FMNL2, FNDC3B, FSD1L, FYTTD1, GBP1, GCA, GDF11, GLIS3, GLS, GNB4, GNB5, GOLM2,
GPM6B, GPR63, GUCY1A1, GUCY1B1, GYG1, HNRNPA3, HSPA12A, HYCC1, IFI16, IFIT5, IFT81, IKBIP, IL33, INPP4A, IPO11, ITGB3, JAM3, KCNT2, KIAA1586, KIF7, KLF12, KLHL5, LCA5, LHFPL2, LIX1L,
LRCH2, LRP12, LRRC49, LRRC4C, MAN1A1, MAP9, MBNL2, MED21, MEF2C, MICU3, MID1, MISO1, MMP16, MOSMO, MPDZ, MSH6, MTMR2, MTREX, MTRR, MYBL1, NAA15, NAB1, NAP1L2, NEGR1, NFKB1,
NMI, NOVA1, NRP1, NUDCD1, P4HA1, PABPC5, PCDHB12, PCDHB15, PCDHB16, PCDHB4, PCDHB7, PCDHGA12, PCDHGA2, PCNP, PDE3A, PDS5B, PGM2L1, PHF2, PHLPP2, PIBF1, PIGS, PITPNB, PLCB1, PLOD2, PLSCR1,
PLSCR4, POGLUT2, POGLUT3, PPHLN1, PPP1R12A, PPP3CB, PRDM5, PREX2, PRKD3, PRPS2, PSIP1, PYGO1, QKI, RAB28, RAB8B, RAP1B, RASSF8, RBM27, RBMS1, RBMS3, RBPMS, RERG, RHOJ, RHOQ, RIC8B,
RIMKLB, RIOK1, RNF180, RNF24, RNGTT, RO60, RPE, RPS6KA6, RPS6KC1, SBSPON, SCMH1, SEC22B, SEC24D, SENP5, SERPINB9, SGCE, SGTB, SH3BGRL, SH3RF1, SHC4, SLC16A2, SLC16A4, SLC22A17, SLC25A32, SLC35F1,
SLC35F2, SLC37A3, SLC9B1, SLC9B2, SLFN11, SMARCA1, SMIM10, SMIM13, SNRNP27, SOCS5, SP110, SPIN4, SPRED1, SRSF3, STARD3NL, STEAP2, STK3, STRN3, STX6, STXBP1, STXBP4, SULF1, SYT11, TAF1A, TAF1B,
TBX18, TCEAL7, TERF1, TEX10, TFG, TLCD5, TMEM200A, TP53BP1, TPM4, TRIM69, TRPS1, TSHZ3, TST, TTBK2, TTLL7, TWSG1, UBR1, UGGT2, VCAN, VPS13C, VPS37A, WIPF1, WWC2, WWTR1, ZDHHC15,
ZDHHC17, ZEB2, ZFHX2, ZMYM4, ZNF136, ZNF143, ZNF280D, ZNF286A, ZNF385D, ZNF484, ZNF512, ZNHIT6

Transcription factor: HDX (highly divergent homeobox)
